Organism: Homo sapiens
Source: Harmonizome dataset DrugBank Drug Targets
Set type: drug
Association: protein-drug associations by manual literature curation
Measurement: association by literature curation

Genes (25):
GABRE, CYP3A7, GABRG3, GABRB1, UGT2B7, GABRR3, GABRG2, GABRG1, GABRP, GABRD, CYP3A5, GABRA4, CYP3A43, UGT2B15, GABRB2, GABRR1, GABRQ, GABRA3, GABRA5, GABRA1, GABRA6, GABRA2, UGT1A9, GABRB3, GABRR2

Set: Oxazepam
A 1,4-benzodiazepinone that is 1,3-dihydro-2H-1,4-benzodiazepin-2-one substituted by a chloro group at position 7, a hydroxy group at position 3 and phenyl group at position 5. (Chemical Entities of Biological Interest Ontology, CHEBI_7823)
Link: http://www.drugbank.ca/drugs/DB00842
